kidney cyst
Mus musculus, Mouse Genome Informatics, Mammalian Phenotype annotations of single-gene genotypes

presence of one or more abnormal membranous sacs in any portion of the pair of organs responsible for urine secretion

Identifier: MP:0003675
Synonyms: cystic kidney; cystic kidneys; kidney cysts; renal cyst; renal cysts
Parent terms: is a abnormal kidney morphology; is a abnormal cyst
Child terms with annotated genes: kidney cortex cyst (37); polycystic kidney (104); kidney medulla cyst (14); kidney corticomedullary cyst (6); renal glomerulus cyst (23)

Genes whose perturbation gives this phenotype (108):
- Arhgdia (Rho GDP dissociation inhibitor alpha): Arhgdia<tm1Ytk>/Arhgdia<tm1Ytk> PMID:10498891
- Arl3 (ADP-ribosylation factor-like 3): Arl3<Gt(OST263303)Lex>/Arl3<Gt(OST263303)Lex> PMID:16565502
- b2b1146Clo: b2b1146Clo/b2b1146Clo
- b2b1200.2Clo: b2b1200.2Clo/b2b1200.2Clo
- b2b1200Clo: b2b1200Clo/b2b1200Clo
- b2b1430Clo: b2b1430Clo/b2b1430Clo
- b2b1511.1Clo: b2b1511.1Clo/b2b1511.1Clo
- b2b1511Clo: b2b1511Clo/b2b1511Clo
- b2b2140Clo: b2b2140Clo/b2b2140Clo
- b2b2187Clo: b2b2187Clo/b2b2187Clo
- b2b2289Clo: b2b2289Clo/b2b2289Clo
- b2b2350Clo: b2b2350Clo/b2b2350Clo
- b2b2459Clo: b2b2459Clo/b2b2459Clo
- b2b2588Clo: b2b2588Clo/b2b2588Clo
- b2b2966Clo: b2b2966Clo/b2b2966Clo
- b2b3260.2Clo: b2b3260.2Clo/b2b3260.2Clo
- b2b3260Clo: b2b3260Clo/b2b3260Clo
- Bbs2 (Bardet-Biedl syndrome 2): Bbs2<tm1Vcs>/Bbs2<tm1Vcs> PMID:15539463
- Bbs4 (Bardet-Biedl syndrome 4): Bbs4<Gt1Nk>/Bbs4<Gt1Nk> PMID:16794820
- Bcl2 (B cell leukemia/lymphoma 2): Bcl2<tm1Sjk>/Bcl2<tm1Sjk> PMID:8402909; Bcl2<tm1Dlo>/Bcl2<tm1Dlo> PMID:11709185
- Bicc1 (BicC family RNA binding protein 1): Bicc1<jcpk-bpk>/Bicc1<jcpk-bpk> PMID:8341011; Bicc1<jcpk-bpk>/Bicc1<jcpk-bpk> PMID:8887273; Bicc1<jcpk>/Bicc1<jcpk-bpk> PMID:8887273; 3 more
- Bmp4 (bone morphogenetic protein 4): Bmp4<tm1Blh>/Bmp4<+> PMID:9268572; Bmp4<tm2Blh>/Bmp4<+> PMID:10749566
- Bmp7 (bone morphogenetic protein 7): Bmp7<tm2Rob>/Bmp7<tm2Rob> PMID:16154126
- Br (brachyrrhine): Br/Br<+> PMID:11511678; Br/Br PMID:11511678
- Cc2d2a (coiled-coil and C2 domain containing 2A): Cc2d2a<b2b1035Clo>/Cc2d2a<b2b1035Clo>
- Cdkn2c (cyclin dependent kinase inhibitor 2C): Cdkn2c<tm1Bbd>/Cdkn2c<tm1Bbd> PMID:10880462
- Cep290 (centrosomal protein 290): Cep290<b2b1454Clo>/Cep290<b2b1454Clo>; Cep290<Gt(CC0582)Wtsi>/Cep290<Gt(CC0582)Wtsi> PMID:24946806
- Cep55 (centrosomal protein 55): Cep55<em1.1Hyli>/Cep55<em1.1Hyli> PMID:33475699
- Cntrl (centriolin): Cntrl<b2b1468.1Clo>/Cntrl<b2b1468.1Clo>
- Cplane1 (ciliogenesis and planar polarity effector 1): Cplane1<b2b012Clo>/Cplane1<b2b012Clo> PMID:25877302
- Crb3 (crumbs family member 3): Crb3<tm1.2Bmar>/Crb3<tm1.2Bmar> PMID:24164893
- Cys1 (cystin 1): Cys1<cpk>/Cys1<cpk> PMID:3404974; Cys1<cpk>/Cys1<cpk> PMID:6624875; Cys1<cpk>/Cys1<cpk> PMID:8800407; 4 more
- Dact1 (dishevelled-binding antagonist of beta-catenin 1): Dact1<tm1Yegc>/Dact1<tm1Yegc> PMID:20145239
- Dchs1 (dachsous cadherin related 1): Dchs1<tm1.2Irv>/Dchs1<tm1.2Irv> PMID:21303848
- Dlg5 (discs large MAGUK scaffold protein 5): Dlg5<tm1Vv>/Dlg5<tm1Vv> PMID:17765678
- Dnah11 (dynein, axonemal, heavy chain 11): Dnah11<b2b1203Clo>/Dnah11<b2b1203Clo>
- Dnah5 (dynein, axonemal, heavy chain 5): Dnah5<b2b1003Clo>/Dnah5<b2b1003Clo>
- Dzip1l (DAZ interacting protein 1-like): Dzip1l<warpy>/Dzip1l<warpy> PMID:28530676
- Ephb4 (Eph receptor B4): Ephb4<b2b2412Clo>/Ephb4<b2b2412Clo>
- Fat4 (FAT atypical cadherin 4): Fat4<tm1.1Hmc>/Fat4<tm1.1Hmc> PMID:18604206; Fat4<tm2Hmc>/Fat4<tm2Hmc> PMID:18604206; Fat4<tm1.1Hmc>/Fat4<tm1.1Hmc> PMID:21303848
- Flcn (folliculin): Flcn<Gt(RRX115)Byg>/Flcn<+> PMID:19234517
- Fras1 (Fraser extracellular matrix complex subunit 1): Fras1<bl>/Fras1<bl> PMID:12766769
- Fryl (FRY like transcription coactivator): Fryl<Gt(Ayu21-T312)Imeg>/Fryl<Gt(Ayu21-T312)Imeg> PMID:29409347
- Gldc (glycine decarboxylase): Gldc<b2b2679Clo>/Gldc<b2b2679Clo>
- Gpc3 (glypican 3): Gpc3<tm1Fil>/Y PMID:10402475; Gpc3<tm1Fil>/Gpc3<+> PMID:10402475; Gpc3<tm1Arge>/Y PMID:11846487; 4 more
- Grip1 (glutamate receptor interacting protein 1): Grip1<eb>/Grip1<eb>
- Gt(ROSA)26Sor (gene trap ROSA 26, Philippe Soriano): Gt(ROSA)26Sor<tm3(tetO-Mir193)Arte>/Gt(ROSA)26Sor<+> PMID:23502960; Gt(ROSA)26Sor<tm3(tetO-Mir193)Arte>/Gt(ROSA)26Sor<tm3(tetO-Mir193)Arte> PMID:23502960
- Hoxa13 (homeobox A13): Hoxa13<Hd>/Hoxa13<Hd> PMID:10569982
- Ift140 (intraflagellar transport 140): Ift140<b2b1283Clo>/Ift140<b2b1283Clo>
- Ift88 (intraflagellar transport 88): Ift88<Tg737Rpw>/Ift88<Tg737Rpw> PMID:11773599; Ift88<Tg737Rpw>/Ift88<Tg737Rpw> PMID:10804177; Ift88<Tg737Rpw>/Ift88<tm1Rpw> PMID:10804177
- Invs (inversin): Invs<inv>/Invs<inv> PMID:12386294
- Itga3 (integrin alpha 3): Itga3<tm1Jak>/Itga3<tm1Jak> PMID:8951069
- Krd (kidney and retinal defects): Krd/Krd<+> PMID:7835879
- Lama5 (laminin, alpha 5): Lama5<b2b2966.1Clo>/Lama5<b2b2966.1Clo>
- Lamc1 (laminin, gamma 1): Lamc1<tm1Umr>/Lamc1<tm1Umr> PMID:12015298
- Lgr4 (leucine-rich repeat-containing G protein-coupled receptor 4): Lgr4<tm1.2Knis>/Lgr4<tm1.2Knis> PMID:21523854; Lgr4<tm1.1(cre/ERT2)Npa>/Lgr4<tm1.1(cre/ERT2)Npa> PMID:24680895
- Lrp2 (low density lipoprotein receptor-related protein 2): Lrp2<b2b2671Clo>/Lrp2<b2b2671Clo>
- Lzts2 (leucine zipper, putative tumor suppressor 2): Lzts2<tm1.1Zsu>/Lzts2<tm1.1Zsu> PMID:21949185
- Mks1 (MKS transition zone complex subunit 1): Mks1<hlb614>/Mks1<hlb614> PMID:21045211; Mks1<tm1a(EUCOMM)Wtsi>/Mks1<tm1a(EUCOMM)Wtsi> PMID:23454480
- Ndst1 (N-deacetylase/N-sulfotransferase (heparan glucosaminyl) 1): Ndst1<b2b2230Clo>/Ndst1<b2b2230Clo>
- Nek1 (NIMA (never in mitosis gene a)-related expressed kinase 1): Nek1<kat>/Nek1<kat> PMID:9070925; Nek1<kat>/Nek1<kat> PMID:10589692; Nek1<kat-2J>/Nek1<kat-2J> PMID:9070925
- Nek8 (NIMA (never in mitosis gene a)-related expressed kinase 8): Nek8<jck>/Nek8<jck> PMID:8510385
- Nfia (nuclear factor I/A): Nfia<tm1Rmg>/Nfia<tm1Rmg> PMID:17530927
- Nphp3 (nephronophthisis 3 (adolescent)): Nphp3<pcy>/Nphp3<pcy> PMID:3712587; Nphp3<pcy>/Nphp3<pcy> PMID:1385849; Nphp3<pcy>/Nphp3<pcy> PMID:1883968; 2 more
- Ovol1 (ovo like zinc finger 1): Ovol1<tm1Efu>/Ovol1<tm1Efu> PMID:9808631; Ovol1<tm1Efu>/Ovol1<tm1Efu> PMID:17049212; Ovol1<tm1Efu>/Ovol1<+> PMID:17049212
- Pax2 (paired box 2): Pax2<1Neu>/Pax2<+> PMID:8943028; Pax2<1Neu>/Pax2<+> PMID:10587573; Pax2<M1Bpb>/Pax2<+> PMID:20221250
- Pcnt (pericentrin (kendrin)): Pcnt<Gt(RRU388)Byg>/Pcnt<Gt(RRU388)Byg> PMID:25220058
- Pdcd4 (programmed cell death 4): Pdcd4<tm1Yhcn>/Pdcd4<tm1Yhcn> PMID:17114484
- Pde1a (phosphodiesterase 1A, calmodulin-dependent): Pde1a<em1Cjwa>/Pde1a<em1Cjwa> PMID:28750036; Pde1a<em2Cjwa>/Pde1a<em2Cjwa> PMID:28750036
- Pdgfrb (platelet derived growth factor receptor, beta polypeptide): Pdgfrb<tm1Sor>/Pdgfrb<tm5Sor> PMID:11239463
- Pdss2 (prenyl (solanesyl) diphosphate synthase, subunit 2): Pdss2<kd>/Pdss2<kd> PMID:23150520; Pdss2<kd>/Pdss2<kd> PMID:16120817
- Pigv (phosphatidylinositol glycan anchor biosynthesis, class V): Pigv<b2b2859Clo>/Pigv<b2b2859Clo>
- Pkd1 (polycystin 1, transient receptor potential channel interacting): Pkd1<tm1Rsa>/Pkd1<+> PMID:11593033; Pkd1<m1Bei>/Pkd1<m1Bei> PMID:11818962; Pkd1<tm1Djmp>/Pkd1<tm1Djmp> PMID:15496422; 14 more
- Pkd2 (polycystin 2, transient receptor potential cation channel): Pkd2<tm1Som>/Pkd2<tm1Som> PMID:9568711; Pkd2<tm1Som>/Pkd2<+> PMID:9568711; Pkd2<tm2Som>/Pkd2<+> PMID:10615132; 3 more
- Pkhd1 (polycystic kidney and hepatic disease 1): Pkhd1<tm1.1Ggg>/Pkhd1<tm1.1Ggg> PMID:17575307; Pkhd1<tm1Cjwa>/Pkhd1<tm1Cjwa> PMID:17519956; Pkhd1<tm1Gwu>/Pkhd1<tm1Gwu> PMID:18235088; 2 more
- Prickle1 (prickle planar cell polarity protein 1): Prickle1<tm1.2Asw>/Prickle1<tm1.2Asw> PMID:25190059
- Ptgis (prostaglandin I2 (prostacyclin) synthase): Ptgis<tm1Tada>/Ptgis<tm1Tada> PMID:12403673
- Ptgs2 (prostaglandin-endoperoxide synthase 2): Ptgs2<tm1Jed>/Ptgs2<tm1Jed> PMID:11115063; Ptgs2<tm1Unc>/Ptgs2<tm1Unc> PMID:11115063
- Ptk7 (PTK7 protein tyrosine kinase 7): Ptk7<b2b2445Clo>/Ptk7<b2b2445Clo>
- Ret (ret proto-oncogene): Ret<tm1Mat>/Ret<tm1Mat> PMID:15340065; Ret<tm3.1(RET)Jmi>/Ret<+> PMID:15469971; Ret<tm2(RET)Vpa>/Ret<tm2(RET)Vpa> PMID:11562352; 4 more
- Robo2 (roundabout guidance receptor 2): Robo2<tm1.1Rilm>/Robo2<tm1.1Rilm> PMID:17357069
- Sall1 (spalt like transcription factor 1): Sall1<tm1Mrau>/Sall1<+> PMID:12915476; Sall1<tm1Ryn>/Sall1<tm1Ryn> PMID:11688560; Sall1<tm2Ryn>/Sall1<tm2Ryn> PMID:11688560
- Sdccag8 (serologically defined colon cancer antigen 8): Sdccag8<Gt(OST40418)Lex>/Sdccag8<Gt(OST40418)Lex> PMID:24722439
- Spry1 (sprouty RTK signaling antagonist 1): Spry1<tm1.1Jdli>/Spry1<tm1.1Jdli> PMID:15691764
- Sugct (succinyl-CoA glutarate-CoA transferase): Sugct<tm1.2Kald>/Sugct<tm1.2Kald> PMID:31722069
- Tbc1d32 (TBC1 domain family, member 32): Tbc1d32<b2b2284Clo>/Tbc1d32<b2b2284Clo>; Tbc1d32<b2b2596Clo>/Tbc1d32<b2b2596Clo>
- Tbx6 (T-box 6): Tbx6<rv>/Tbx6<rv> PMID:4073528
- Tfap2b (transcription factor AP-2 beta): Tfap2b<tm1Rbu>/Tfap2b<tm1Rbu> PMID:9271117; Tfap2b<tm1Rbu>/Tfap2b<tm1Rbu> PMID:12695560; Tfap2b<em1Fenli>/Tfap2b<em1Fenli> PMID:29804851
- Tmem132a (transmembrane protein 132A): Tmem132a<tm1a(KOMP)Wtsi>/Tmem132a<tm1a(KOMP)Wtsi> PMID:39385148
- Tmem218 (transmembrane protein 218): Tmem218<Gt(OST40451)Lex>/Tmem218<Gt(OST40451)Lex> PMID:25161209
- Tmem67 (transmembrane protein 67): Tmem67<tm1Dgen>/Tmem67<tm1Dgen> PMID:21725307
- Tns1 (tensin 1): Tns1<tm1Efu>/Tns1<tm1Efu> PMID:9087448
- Tom1l2 (target of myb1-like 2 (chicken)): Tom1l2<Gt(XG909)Byg>/Tom1l2<Gt(XG909)Byg> PMID:18343975
- Trp63 (transformation related protein 63): Trp63<tm1.1Elrf>/Trp63<tm1.1Elrf> PMID:19570515
- Tsc1 (TSC complex subunit 1): Tsc1<tm1Chdl>/Tsc1<+> PMID:15888477
- Tsc2 (TSC complex subunit 2): Tsc2<tm1.2Mjg>/Tsc2<+> PMID:17245776; Tsc2<tm1Mjg>/Tsc2<+> PMID:17245776
- Tulp3 (TUB like protein 3): Tulp3<m1Kflj>/Tulp3<tm1b(EUCOMM)Hmgu> PMID:30799240
- Ucp2 (uncoupling protein 2 (mitochondrial, proton carrier)): Ucp2<tm1Lowl>/Ucp2<tm1Lowl> PMID:29154852
- Uox (urate oxidase): Uox<tm1Bay>/Uox<tm1Bay> PMID:8290593
- us (urogenital syndrome): us/us PMID:7906966
- Vamp5 (vesicle-associated membrane protein 5): Vamp5<tm1(KOMP)Vlcg>/Vamp5<tm1(KOMP)Vlcg> PMID:29330887
- Wdpcp (WD repeat containing planar cell polarity effector): Wdpcp<cys40>/Wdpcp<cys40> PMID:24302887; Wdpcp<tm1.1Clo>/Wdpcp<tm1.1Clo> PMID:24302887
- Wnt9b (WNT family member 9B): Wnt9b<tm1Amc>/Wnt9b<tm1Amc> PMID:19543268
- Wt1 (WT1 transcription factor): Wt1<tm2Hst>/Wt1<+> PMID:10077614
- Wwtr1 (WW domain containing transcription regulator 1): Wwtr1<tm1Whun>/Wwtr1<tm1Whun> PMID:17251353; Wwtr1<Gt(CSD245)Byg>/Wwtr1<Gt(CSD245)Byg> PMID:20412773
- Xpl (X-linked polydactyly): Xpl/Y PMID:7391545
- Xylt2 (xylosyltransferase II): Xylt2<tm1Meh>/Xylt2<tm1Meh> PMID:17517600
- Zbtb14 (zinc finger and BTB domain containing 14): Zbtb14<b2b1982Clo>/Zbtb14<b2b1982Clo>

Further genes annotated to more specific terms (97):
Klrb1, Glis2, Krt2, Ace, Bmp10, Acvr2b, Ccdc88b, Gpr39, Tmem216, Ttc21b, Nucb1, b2b1291.2Clo, Ltbp3, Dnm2, Agtr2, Arih2, b2b1163Clo, Mapk7, Anks6, Exosc3, Trak1, Jade3, Gpa33, Wars1, Rabgap1,
Lgmn, Myoz1, bh, Plxnd1, Slit2, Pccb, Fmn1, Slc3a1, bpck, Qrich1, Ppil1, Bdkrb2, Nphp1, Nacc1, Umod, Dnal1, Crim1, Nphs1, b2b1298Clo, Hmx2, Glyr1, Nelfa, b2b243Clo, Arhgap35, Sclt1,
Ccdc39, Chrna3, Glis3, Plekhm1, Pdcd6ip, b2b1291Clo, Fam72a, Slc9a1, Gdnf, Mapt, b2b2362Clo, Col4a1, Tdrp, Ces1d, Slit3, Lin7c, Efna5, Cmpk1, Hoxd, C3ar1, Ltbp1, Zdhhc5, Robo1, Dctn5, Aqp2,
Cxcr4, b2b243.2Clo, Aqp11, Slc2a9, Mtss1, Ttbk2, b2b2059Clo, Mrgprb2, Agtr1a, B9d1, Vhl, H3f3b, Plekha8, Atp8b1, Rnd3, Kirrel1, Mafb, Mitf, Inpp5e, ur, Dspp, b2b134Clo
